# interrenal vessel

Organism: Danio rerio
Source: Alliance of Genome Resources curated wild-type expression
Aspect: zebrafish anatomy

The interrenal vessel (IRV) is the blood vessels supplying the interrenal gland. It is formed by sprouting from the dorsal aorta.  The development of the IRV is temporally and spatially correlated with the initiation interrenal gland formation.  After traversing the interrenal tissue, the IRV connects  to the posterior end segment of the anterior mesenteric artery where two branches of swim bladder arteries branched out.  Angiogenic sprout is visible between 34 and 48 hpf with blood flow by 3dpf.

Genes expressed here (1):
- cyp21a2 (cytochrome P450 family 21 subfamily A member 2): (Adult, RNA in situ) PMID:33724412

Identifier: ZFA:0005801
Synonyms: IRV
Parent terms: is a anatomical entity; is a blood vessel; part of interrenal gland
